# ZNF14 (zinc finger protein 14)

Organism: Homo sapiens
Source: ChEA3 tissue library, fibroblast
Content: genes co-expressed with the factor in samples of this tissue

Co-expressed genes (300):
CSNK1A1, TPTE2P6, RP11-749H20.3, TRA2A, FNIP1, NOS2P3, EFCAB6, DEMA1, CHP1, ZFP64P1, ATP5F1AP10, HNRNPH1, TSPYL1, SKP1, TBC1D24, MSMO1, ACSM2A, SLC30A2, N4BP2L2, LRRC37B, STRN3, PGGT1B, NDUFV2P1, RPS27AP3, CYP51A1,
IARS2P1, RAP2B, GGT6, DCUN1D4, PTEN, DGKB, MRPL32, CAPZA1, SLC47A2, RP11-74M13.4, PCDHGA8, SDHD, AC006499.3, PPP1CB, RP11-64K7.1, RP11-353H3.1, CDC26, CBR4, TOR1AIP2, COPS5, FMO5, C6orf62, ZC3H11B, YPEL5, PRDX3,
PRPF39, SEC22B, CRYBA4, LILRB5, AGXT, TMEM35B, IQCF3, TBL1XR1, ANKRD10, THYN1, ZFX, DPYSL2, MCOLN2, TECRL, SAR1A, ZNF223, MDH1, RP11-646I6.3, ZFAND6, EEF1A1P2, LSM12, AP002962.1, SS18L2, ZNG1B, AKR7L,
SH2D6, RP1-27O5.3, MGST1, RNASEL, OR7A19P, RO60, UBE2B, SCN11A, SLC25A5P1, RERG, L3MBTL1, LYL1, ATP5F1C, PDXDC2P, ZNF442, ABRAXAS1, SLC35A1, IDH1, RWDD3, POGLUT1, PTPN7, RP11-288E14.2, AC006499.6, TLK1, RPS27AP1,
IL20, PMPCB, HEMGN, ARID5B, ARHGAP15, CCDC43, IQCK, GPBP1, TMEM33, DEPDC4, OMA1, GTPBP10, CLEC7A, MTPAP, SLC39A2, LYSET, SPCS2P4, RNASE4, ASB4, RPL15, BICC1, MRPS18BP2, ZNF677, GSTA4, PRXL2C,
RP4-641G12.4, RP11-778D9.4, MPV17, RP11-73B8.1, CCDC169, PSME2P2, CAGE1, MEIS1, CAMK2D, TRAPPC3L, RP11-234B24.6, MORF4L1, RP11-490K7.4, AC006386.1, AC012005.1, CR769776.3, TMEM60, CR848007.5, PPP2R5C, MOSPD2, RP11-267J23.1, STK32A, CARNMT1, ZNF846, MKRN9P,
PINLYP, VAV1, RBMS3, RPL21P127, NR2C1, NLRP12, PSMA3, NDUFA5P6, RUNX1T1, SUGT1P3, MOCS2, NME7, CYP46A1, TRAPPC2, ZNF486, RPS16P9, RP11-362F19.2, MOB1A, RP11-169K16.8, METTL21EP, PTCHD1, EEF1A1P36, EEF1A1P25, EIF2S3, ATRX,
MIER1, TXNL1, RP11-111F16.2, ZFP64, CLEC4E, FAM171B, SIKE1, ZNF286A, ZNF876P, SEPTIN7, TM2D1, SMIM8, CTD-2267D19.4, RP11-190G13.4, SPATA6L, URGCP-MRPS24, TMEM263, CTTN, FTL, CCDC32, ECT2L, PLA2G2D, RWDD2B, RP11-611O2.3, RP11-466F5.6,
MRPS18C, IFT25, BKGD, ZKSCAN3, DDX47, KCTD6, RSPH10B2, TMEM229B, CD300LG, PGC, NACA3P, SNX5P1, C17orf75, SFTPB, CDC40, SPCS1, Z97634.3, KCNJ5, ESD, POLI, RSPH10B, BLOC1S3, CYP4F62P, DYNC2LI1, SMIM30,
JAK3, C1orf56, IFT52, EIF4E, RP11-330L19.2, KCNE1, RNF223, RP4-635E18.9, EEF1A1P3, ZMYM5, MBIP, SRGAP3, AGAP4, LILRA6, SLC22A25, TRMT61B, PIP4K2A, SLC13A5, CYP2B7P, IFT20, NR1I3, ZNF169, RP11-484L7.2, EEF1GP1, TOB1,
FRG1HP, CCNG1, THUMPD1, HBP1, RAB33B, MARCKS, BCAR1P2, CCDC144A, SDR42E1, TEFM, PRXL2A, AC073551.1, LACTB2, SLC50A1, BP-2189O9.2, ERGIC2, TMEM242, CFAP221, TMEM105, RRN3P1, SYT8, CTD-2554C21.2, MPC1, ATG12, CIBAR1,
ZFP82, IFNGR1, SMU1, RP11-85G20.2, ITPR2, RGPD5, OTUD6A, HPSE2, GRTP1, RGS13, STMND1, TPRXL, ADGRG2, RP11-453N18.1, NUDT19, RP11-9D8.1, ING3, RARS2, RP11-477G18.2, ALOX12P2, NDUFAF4, RPL7P33, CFAP68, ALDH6A1, ZNF619P1
